Organism: Xenopus tropicalis
Source: Gene Ontology annotations
Aspect: molecular function
Evidence codes: IBA biological aspect of ancestor; IEA electronic annotation

Genes annotated directly (1):
- gnptab (N-acetylglucosamine-1-phosphate transferase subunits alpha and beta): enables, IEA; IBA

GO term: UDP-N-acetylglucosamine-lysosomal-enzyme N-acetylglucosaminephosphotransferase activity
Catalysis of the reaction: UDP-N-acetyl-D-glucosamine + lysosomal-enzyme D-mannose = UMP + lysosomal-enzyme N-acetyl-D-glucosaminyl-phospho-D-mannose.
Identifier: GO:0003976
Parent terms: is a phosphotransferase activity, for other substituted phosphate groups
